# glutamate synthase activity

Organism: Saccharomyces cerevisiae S288C
Source: Gene Ontology annotations
Aspect: molecular function
Evidence codes: IEA electronic annotation

Catalysis of the formation of L-glutamine and 2-oxoglutarate from L-glutamate, using NADH, NADPH or ferredoxin as hydrogen acceptors.

Genes annotated directly (1):
- GLT1 (glutamate synthase (NADH)): enables, IEA

Identifier: GO:0015930
Parent terms: is a oxidoreductase activity, acting on the CH-NH2 group of donors
Child terms with annotated genes: glutamate synthase (NADH) activity (1)
